estradiol 17-beta-dehydrogenase [NAD(P)+] activity
Homo sapiens, Gene Ontology annotations

Catalysis of the reaction: estradiol-17-beta + NAD(P)+ = estrone + NAD(P)H + H+. The activity can use NAD+ or NADP+ as the acceptor.

Identifier: GO:0004303
Parent terms: is a steroid dehydrogenase activity, acting on the CH-OH group of donors, NAD or NADP as acceptor
Aspect: molecular function
Evidence codes: EXP inferred from experiment; IBA biological aspect of ancestor; IDA direct assay; IEA electronic annotation; ISS sequence or structural similarity; TAS traceable author statement

Genes annotated directly (18):
- AKR1B15 (aldo-keto reductase family 1 member B15): enables, EXP PMID:25577493; IDA PMID:25577493; TAS; IEA
- AKR1C1 (aldo-keto reductase family 1 member C1): enables, EXP PMID:10998348; IEA
- AKR1C2 (aldo-keto reductase family 1 member C2): enables, EXP PMID:10998348; IEA
- AKR1C3 (aldo-keto reductase family 1 member C3): enables, EXP PMID:10998348; EXP PMID:11165022; EXP PMID:20036328; IEA
- AKR1C4 (aldo-keto reductase family 1 member C4): enables, EXP PMID:10998348; IEA
- DHRS11 (dehydrogenase/reductase 11): enables, IDA PMID:26920053; IEA
- HSD17B1 (hydroxysteroid 17-beta dehydrogenase 1): enables, IDA PMID:10625652; IDA PMID:4396689; IDA PMID:8994190; IDA PMID:9525918; 3 more
- HSD17B10 (hydroxysteroid 17-beta dehydrogenase 10): enables, EXP PMID:10600649; EXP PMID:12917011; IEA; IBA
- HSD17B11 (hydroxysteroid 17-beta dehydrogenase 11): enables, IDA PMID:12697717; TAS; IEA
- HSD17B12 (hydroxysteroid 17-beta dehydrogenase 12): enables, EXP PMID:16166196; IEA
- HSD17B13 (hydroxysteroid 17-beta dehydrogenase 13): enables, EXP PMID:29562163; IEA
- HSD17B2 (hydroxysteroid 17-beta dehydrogenase 2): enables, EXP PMID:10385431; EXP PMID:11940569; IDA PMID:17538076; IDA PMID:8099587; 3 more
- HSD17B3 (hydroxysteroid 17-beta dehydrogenase 3): enables, IEA
- HSD17B4 (hydroxysteroid 17-beta dehydrogenase 4): enables, IDA (has input androst-5-ene-3beta,17beta-diol; has input 17beta-estradiol) PMID:7487879
- HSD17B6 (hydroxysteroid 17-beta dehydrogenase 6): enables, IEA; ISS
- HSD17B7 (hydroxysteroid 17-beta dehydrogenase 7): enables, TAS PMID:10544267; EXP PMID:12574203; IDA PMID:12732193; IDA PMID:19772289; 2 more
- HSD17B8 (hydroxysteroid 17-beta dehydrogenase 8): enables, IDA PMID:17978863; IEA; IBA
- RDH8 (retinol dehydrogenase 8): enables, IEA
